Organism: Homo sapiens
Source: ChEA3, ENCODE ChIP-seq library
Content: genes bound by the factor in one ENCODE ChIP-seq experiment

Putative targets (1673):
A2M, AAMP, AARS1, AARS2, ABCA15P, ABCC10, ABCC2, ABCG5, ABCG8, ABHD4, ABT1, ACBD5, ACBD6, ACOT13, ACOT8, ACOX1, ACP2, ACSL3, ACSL5, ACY1, ADAM17, ADAR, ADAT1, ADH5, ADI1,
ADSL, AFG2B, AFMID, AGGF1, AGMAT, AGPS, AGT, AIMP2, AIP, AK2, AKIRIN2, AKR1A1, ALDH7A1, ALG1, ALG14, ALKBH2, ALKBH3, ALOXE3, ALS2, AMACR, AMBP, AMD1, AMDHD1, AMN1, AMT,
AMZ2P1, ANAPC2, ANGEL2, ANKRD13C, ANKRD13C-DT, ANKRD37, ANKRD39, ANKRD40, ANKZF1, ANXA11, AOX1, AP1G1, AP4B1, AP4S1, AP5M1, APBA3, APEH, APEX1, APOA5, APOE, APOH, APRT, AQR, ARHGAP1, ARHGAP18,
ARHGAP24, ARHGDIA, ARL4D, ARL5A, ARL6IP1, ARL6IP6, ARMC6, ARMC9, ARPP19, ARV1, ASF1A, ASGR1, ASGR2, ASNSD1, ATAD2, ATAD2B, ATF4, ATF6, ATF7IP2, ATG16L1, ATG4B, ATG5, ATG9A, ATIC, ATM,
ATP5F1B, ATP5MF, ATP5MF-PTCD1, ATP6V0D1, ATP6V1G2, ATR, ATRN, ATXN1, AURKAIP1, AVPI1, AZI2, B3GNT9, BABAM2, BAG4, BANF1, BBIP1, BBS1, BBS10, BBS5, BCL2L13, BCL2L2, BCL2L2-PABPN1, BCL6, BCL7B, BCLAF1,
BCS1L, BDH1, BDNF-AS, BECN1, BFAR, BIRC2, BIRC6, BLOC1S1, BLOC1S5, BLOC1S5-TXNDC5, BLOC1S6, BMS1, BNIP1, BOLA3, BOLA3-DT, BRD8, BRIP1, BRK1, BRMS1L, BSDC1, BSG, BTG1, BUB1, BUD23, BYSL,
BZW1, C1D, C1GALT1, C1QBP, C2CD5, C4BPB, C8A, CA5A, CACYBP, CAGE1, CALM1, CALM2, CAMK2D, CAMKMT, CARD8, CARD8-AS1, CASC3, CASP10, CASP8, CAST, CBLL1, CBX1, CCAR2, CCDC117, CCDC121,
CCDC124, CCDC137, CCDC138, CCDC150, CCDC163, CCDC34, CCDC43, CCDC47, CCDC51, CCDC57, CCDC77, CCDC86, CCDC88A, CCDC9, CCDC90B, CCDC97, CCNC, CCND1, CCT2, CCT7, CD2AP, CD320, CD68, CDC5L, CDC6,
CDC73, CDCA7, CDIPT, CDK12, CDK4, CDK5RAP1, CDK5RAP3, CDK7, CDKL3, CDS2, CEBPZ, CENPO, CENPP, CENPU, CENPW, CEP120, CEP250, CERS6, CES2, CETN3, CFAP57, CGGBP1, CHAC2, CHD8, CHD9,
CHMP4A, CIAO2A, CIAO2B, CIDECP1, CILK1, CIRBP, CIRSR, CISD2, CLDN12, CLEC16A, CLK1, CLNS1A, CLTC, CLU, CMTM3, CNKSR3, CNOT9, CNPY2, COA4, COA5, COASY, COCH, COG7, COG8, COIL,
COMMD1, COMMD2, COPB1, COPB2, COPG1, COPS4, COPS5, COPS7B, COQ3, COQ4, COQ7, COX11, COX16, COX18, COX5B, COX7A2, COX7A2L, COX7C, COXFA4, CP, CPSF1, CPSF3, CPT2, CRADD, CRAT,
CREB1, CREBL2, CRLS1, CRYZ, CSDE1, CSNK2A1, CSTF1, CSTF3, CTDSPL2, CTNNB1, CTSA, CUEDC1, CUEDC2, CUL4A, CWC22, CWC25, CWC27, CWF19L1, CYB561A3, CYB561D2, CYB5B, CYB5D1, CYCS, DAD1, DBF4,
DBF4B, DBI, DCAF10, DCAF11, DCAF16, DCAF17, DCAF6, DCAF7, DCAKD, DCLRE1B, DCLRE1C, DCP1A, DCP2, DCTN1, DCXR, DDIT3, DDX1, DDX18, DDX19A, DDX19B, DDX21, DDX27, DDX39A, DDX46, DDX55,
DECR1, DEF6, DENR, DFFA, DGUOK, DHODH, DHRS1, DHRS11, DHRS4, DHX33, DHX8, DIAPH1, DIMT1, DIS3L2, DKK1, DLEU1, DMAP1, DMTF1, DNAAF10, DNAJA2, DNAJA3, DNAJB12, DNAJB9, DNAJC16, DNAJC19,
DNAJC2, DNAJC25, DNAJC25-GNG10, DNAJC27, DNAJC27-AS1, DNAJC30, DNAJC7, DNAJC8, DNAJC9, DNTTIP2, DPH5, DPM1, DPP8, DPP9, DPY19L4, DPY30, DQX1, DRC8, DRG2, DROSHA, DSN1, DSP, DSTYK, DTWD1, DUS1L,
DUS2, DUSP11, DVL2, DXO, DYNC1I2, DYNC2I2, DYNLT1, DYNLT2, E2F6, EAF1, EARS2, ECH1, EDC4, EDEM2, EED, EEF1G, EEF2, EEF2K, EIF1AD, EIF1B, EIF1B-AS1, EIF2AK1, EIF2B1, EIF2B3, EIF2D,
EIF3A, EIF3D, EIF3E, EIF4A1, EIF4EBP3, EIF4G2, EIPR1, ELOF1, ELP2, ELP3, EMC3, EMC4, EMC9, EME1, EME2, ENC1, ENO1, ENOPH1, ENY2, EPB41L5, EPM2A, EPRS1, EPS8, ERBB2, ERBB3,
ERCC1, ERCC4, ERCC5, ERCC6L2-AS1, ERI2, ESCO1, ESF1, ESS2, ETFB, ETFDH, EXD2, EXOC2, EXOC5, EXOC7, EXOC8, EXOSC2, EXOSC3, EXOSC6, EXOSC8, EXOSC9, F11, F5, FAF1, FAHD1, FAM133B,
FAM161B, FAM162A, FAM168B, FAM169A, FAM8A1, FAN1, FANCA, FANCD2, FANCL, FARS2, FARSB, FASTK, FASTKD2, FASTKD4, FASTKD5, FBF1, FBXL9P, FBXO31, FBXO36, FBXO4, FBXO5, FBXO9, FBXW2, FBXW9, FDX2,
FEM1B, FKBP14, FKBP2, FKBP7, FMNL2, FNTB, FOS, FOSL2, FOXA2, FRA10AC1, FRG1BP, FTCDNL1, FTO, FUS, FXN, FZD5, G2E3, G6PC1, G6PC3, GABPB1, GADD45A, GADD45B, GAPDH, GAR1, GARS1,
GAS5, GCA, GCAT, GCFC2, GCLC, GDF15, GEMIN6, GFM1, GGA1, GGA2, GGCX, GIN1, GINS1, GINS3, GLO1, GLOD4, GLS, GLUD1, GNA13, GNB2, GNL3, GOLGA4, GOPC, GOSR1, GOSR2,
GOT2, GPATCH11, GPATCH8, GPC6, GPX1, GRPEL2, GSPT1, GSR, GSS, GSTA4, GSTCD, GTF2A1, GTF2B, GTF2H1, GTF2H3, GTF3C3, GTPBP10, GTPBP8, GUSB, GUSBP4, H1-10, H1-10-AS1, H2AC20, H2AC7, H2AC8,
H2AX, H2AZ1, H2BC8, H3-3B, H3C3, H3C4, HAL, HAT1, HAUS6, HAUS8, HBS1L, HDAC1, HDAC2, HEATR5A, HEATR5B, HECTD1, HELQ, HERPUD1, HES1, HEXA, HIBCH, HIGD2A, HILPDA, HINT3, HIRIP3,
HLTF, HM13, HMGB2, HNRNPA1, HNRNPA1L2, HNRNPD, HNRNPH3, HNRNPLL, HNRNPUL1, HPD, HPS5, HSD17B11, HSPA5, HSPA8, HSPE1, HSPE1-MOB4, HUS1, HYAL3, HYCC2, IARS1, ICE2, IDH3B, IDI1, IER2, IFNGR1,
IFRD2, IFT172, IFT38, IFT70A, IFT70B, IFT80, IGF2BP3, IK, IL11RA, IMPDH2, ING4, INHA, INO80B, INO80B-WBP1, INO80C, INO80D, INO80E, INTS12, INTS2, INTS4, INTS5, IPO13, IPO7, IRF9, ISG20,
ISY1, ISY1-RAB43, ITGB1BP1, ITIH2, ITPA, ITPR1, IVNS1ABP, IWS1, JPT1, JRK, JUN, KANSL2, KANSL3, KARS1, KAT5, KAT7, KATNA1, KBTBD4, KBTBD6, KCTD18, KCTD20, KCTD5, KDM1A, KDM3B, KDM4A,
KDM4C, KDM5A, KHDC4, KHK, KHNYN, KIAA0586, KIAA0753, KIAA1586, KIF11, KIF16B, KIF18B, KIF20A, KIF20B, KIF22, KIF2C, KIF3B, KIF9, KIFBP, KLHL11, KLHL18, KLHL27, KLLN, KNTC1, KPNA5, KRABD5,
KRR1, KRT8, KRTCAP2, LAMTOR2, LAMTOR5, LAPTM4A, LARP4, LARS1, LCMT2, LDHA, LDHD, LEAP2, LEMD2, LEMD3, LEO1, LGALS8-AS1, LIN54, LIN7C, LINC00526, LINC00921, LIPT1, LLPH, LMCD1, LMNB1, LONP1,
LONP2, LPXN, LRP6, LRRC46, LRRC59, LRRC61, LRSAM1, LSG1, LSM1, LTA4H, LTV1, LUC7L2, LUC7L3, LYSMD1, LYZ, MADD, MALAT1, MAN1A1, MAN2C1, MANBAL, MAP2K6, MAPDA, MAPK1IP1L, MAPKBP1, MARCHF7,
MAT1A, MATCAP2, MAVS, MCCC1, MCM3, MCM8, MDC1, MDM2, MDN1, MDP1, MED11, MED20, MED22, MED23, MED24, MED28, MEPCE, METAP1D, METTL1, METTL2A, METTL3, METTL5, METTL6, MGAT2, MGST3,
MIDN, MIEN1, MIF, MIPOL1, MIR1292, MIR145, MIR1538, MIR1539, MIR1908, MIR3124, MIR3175, MIR3190, MIR3191, MIR320A, MIR3655, MIR3678, MIR4437, MIR4470, MIR4519, MIR4738, MIR483, MIR549A, MIR632, MIR663A, MIR933,
MIS18BP1, MITD1, MIX23, MLF2, MLX, MMACHC, MNAT1, MOB4, MOCS3, MOGAT3, MOV10, MPDU1, MPHOSPH10, MRM1, MRM3, MRPL1, MRPL10, MRPL12, MRPL13, MRPL17, MRPL19, MRPL20, MRPL22, MRPL24, MRPL27,
MRPL3, MRPL30, MRPL33, MRPL35, MRPL38, MRPL39, MRPL40, MRPL42, MRPL44, MRPL47, MRPL48, MRPL51, MRPL52, MRPL53, MRPL55, MRPL58, MRPS10, MRPS14, MRPS18C, MRPS21, MRPS26, MRPS31, MRPS33, MRPS34, MRPS35,
MRS2, MSH6, MTAP, MTBP, MTCH2, MTERF1, MTERF3, MTERF4, MTF2, MTG2, MTR, MTX2, MYL5, MYL6, N4BP2L2, NAA20, NAA80, NABP1, NAE1, NAGK, NAGLU, NANP, NARF, NAT10, NAT9,
NBAS, NBEAL1, NBR2, NCAPG, NCBP2, NCEH1, NCOA4, NDRG1, NDUFA10, NDUFA11, NDUFA12, NDUFA2, NDUFAB1, NDUFAF1, NDUFAF4, NDUFB3, NDUFB5, NDUFB7, NDUFS1, NDUFS3, NDUFS4, NECAP1, NECAP2, NEK3, NEMF,
NEU4, NFE2L2, NFIA, NFKBIL1, NFX1, NFYC, NGDN, NGEF, NGLY1, NGRN, NHLRC1, NHLRC2, NHLRC3, NIF3L1, NIP7, NIT2, NKAP, NKAPP1, NKIRAS1, NKIRAS2, NLRX1, NME1, NME1-NME2, NOB1, NOC3L,
NOL10, NOL11, NOL8, NOLC1, NOP53, NOP58, NOSIP, NPC1L1, NPLOC4, NPRL2, NPSR1-AS1, NR0B2, NR1H2, NR2F1, NRAS, NSL1, NSMCE2, NSUN5, NT5DC1, NUBP1, NUCLEOLIN, NUDCD1, NUDCD2, NUDT13, NUDT9,
NUF2, NUFIP2, NUP107, NUP205, NUP35, NUP43, NUP54, NUP62, NUP85, NUP93, NUS1, NXF1, OGG1, OLA1, OPA1, ORC2, ORMDL1, OSBPL8, OSGEP, OTUD7B, OXSM, P4HA1, PA2G4, PACSIN2, PAFAH1B2,
PAFAH2, PAIP2, PAK1IP1, PANK2, PARL, PARN, PARP2, PAXBP1, PBRM1, PCBP2, PCED1A, PCID2, PCMTD1, PCNA, PCNA-AS1, PCSK9, PCTP, PCYT1A, PDCD2, PDCL3, PDE12, PDE8A, PDF, PDHB, PDK1,
PDRG1, PDS5A, PDSS2, PEDS1, PEDS1-UBE2V1, PEG10, PET117, PEX12, PEX13, PEX6, PFDN4, PFN1, PGAP3, PGBD2, PHAX, PHB1, PHF20, PHOSPHO2, PIGL, PIGU, PIP4K2B, PIP5K1A, PIPOX, PJVK, PKIB,
PKIG, PLD1, PLEKHB2, PLEKHM3, PLK4, PLLP, PLOD2, PLXNB1, PMF1, PMF1-BGLAP, PMM2, PMPCB, PMS1, PMS2, PNISR, PNO1, PNPO, PNPT1, PNRC1, POC1A, POLE4, POLH, POLR1A, POLR1C, POLR1F,
POLR1H, POLR2A, POLR2C, POLR2D, POLR2H, POLR2K, POLR3A, POLR3D, POP1, POP5, PPIG, PPIL4, PPP1CB, PPP1CC, PPP1R37, PPP1R3C, PPP2R3C, PPP6C, PRDX5, PREPL, PRKAG1, PRKAR1A, PRKCSH, PRKRA, PRKRIP1,
PRMT7, PRORSD1P, PROSER1, PRP4K, PRPF31, PRPSAP1, PSMA3-AS1, PSMA5, PSMA6, PSMB1, PSMB4, PSMC3, PSMC3IP, PSMC4, PSMC5, PSMC6, PSMD12, PSMD3, PSMD7, PSMD9, PTCD3, PTEN, PTP4A1, PTP4A2, PTPA,
PTPN1, PTPN4, PTPRK, PTRH2, PUM1, PUS1, PWP1, PXT1, PYM1, QTGAL, QTRT1, RAB11A, RAB14, RAB18, RAB2B, RAB3GAP1, RABGGTB, RABIF, RACK1, RAD23A, RAD51C, RAD52, RAD9B, RALGAPA1, RANBP1,
RANBP2, RANBP6, RBBP5, RBBP6, RBL1, RBM14, RBM14-RBM4, RBM17, RBM28, RBM34, RBM4, RBM45, RETREG3, REXO4, RFC1, RFC4, RFX3, RFXANK, RGL2, RGS5, RHOA, RIDA, RIN1, RIOK1, RIOK2,
RMND1, RMRP, RNASEH1, RNASEH1-DT, RNF103, RNF130, RNF144B, RNF149, RNF181, RNF43, RNPC3, RNU11, RNU12, RNU4ATAC, RNU6ATAC, RPF2, RPIA, RPL10, RPL12, RPL13, RPL13A, RPL13AP5, RPL14, RPL18, RPL19,
RPL21, RPL21P28, RPL22L1, RPL23A, RPL24, RPL26, RPL27, RPL28, RPL29, RPL3, RPL30, RPL32, RPL34, RPL35, RPL35A, RPL36, RPL37, RPL38, RPL41, RPL5, RPL6, RPL7, RPL7A, RPL7L1, RPLP0,
RPP40, RPPH1, RPRD1B, RPS10, RPS10-NUDT3, RPS13, RPS15, RPS16, RPS19, RPS2, RPS20, RPS24, RPS26, RPS27, RPS3, RPS3A, RPS6, RPS6KB1, RPS7, RPS8, RPS9, RPTOR, RRAGA, RRM1, RRP15,
RSAD1, RSL1D1, RSL24D1, RSPH3, RSRC2, RTN4, RTTN, RUVBL1, RWDD1, RWDD2B, S100PBP, SACK1D, SACM1L, SAR1B, SART1, SASH1, SASS6, SAYSD1, SCAF11, SCAMP3, SCAND3, SCARNA2, SCFD1, SCFD2, SCNM1,
SCRN2, SCRN3, SDHD, SEC11A, SEC13, SEC14L1, SEC22B, SEC23A, SEC23B, SEC23IP, SEC24C, SEC31A, SECISBP2, SELENOK, SELENOT, SEPHS2, SEPSECS, SERINC1, SERINC3, SERPINA11, SERPINA6, SERPINB1, SERPINB9P1, SERPIND1, SERPINE1,
SERPINF2, SETD1A, SETD6, SF3A2, SF3A3, SF3B1, SF3B3, SF3B5, SFT2D1, SFT2D3, SFXN5, SGF29, SGK2, SGO2, SGTA, SH2B1, SH3GL1, SIKE1, SIRT4, SIVA1, SKAP2, SLC17A9, SLC19A2, SLC25A13, SLC25A32,
SLC25A40, SLC25A51, SLC30A6, SLC33A1, SLC35A3, SLC35E3, SLC35F5, SLC35H1, SLC38A12, SLC39A4, SLC45A4, SLC5A6, SLC7A5P2, SLC7A6OS, SLC9A1, SLC9B1, SLX9, SMARCAL1, SMARCD2, SMC4, SMC5, SMG5, SMG7-AS1, SMG8, SMIM26,
SNAI1, SNAI3-AS1, SNAPC5, SNHG11, SNHG12, SNHG20, SNHG5, SNHG6, SNHG7, SNHG9, SNORD28, SNORD74, SNRNP200, SNRNP27, SNRNP35, SNRNP48, SNRNP70, SNRPB, SNRPB2, SNRPD1, SNRPE, SNRPF, SNRPG, SNX14, SOD2,
SP110, SP140L, SPAG16, SPAST, SPEF1, SPG11, SPHK2, SPOP, SPRY1, SPRYD4, SPSB2, SRCAP, SREK1IP1, SRRM1, SRRT, SRSF1, SRSF2, SRSF3, SRSF5, SRSF6, SRSF7, SSBP1, SSNA1, SSR1, SSR3,
STARD3, STAT1, STK11IP, STK16, STK4, STOML2, STRADA, STX16, STX16-NPEPL1, STX18, STX18-AS1, STXBP4, STYX, SUCLG1, SUDS3, SUGP2, SUGT1, SUMF2, SUMO1, SUPT16H, SUPT3H, SUPT7L, SURF6, SYNRG, SYS1,
SYS1-DBNDD2, TACO1, TAF13, TAF1B, TAF1C, TAF1D, TAF2, TAF5, TAF8, TAOK2, TARS1, TARS2, TATDN3, TBC1D15, TBC1D19, TBCB, TBCC, TBCD, TBCK, TBL1X, TBL3, TBP, TBX3, TCF25, TCTA,
TDP2, TEFM, TEN1, TEN1-CDK3, TERF2IP, TFG, TFPT, TFRC, TGOLN2, THADA, THAP1, THAP4, THAP5, THAP9, THOC1, THOC2, THOC5, THOC6, THSD1P1, THUMPD1, THUMPD3, TIGD1, TIMELESS, TIMM13, TIMM8B,
TIMM9, TINF2, TIPARP, TM2D1, TM4SF5, TM7SF2, TM9SF1, TM9SF4, TMBIM4, TMC7, TMCO1, TMCO6, TMED1, TMEM101, TMEM106B, TMEM135, TMEM14A, TMEM14B, TMEM167B, TMEM170A, TMEM177, TMEM179B, TMEM18, TMEM181, TMEM186,
TMEM208, TMEM214, TMEM39A, TMEM41A, TMEM69, TMEM79, TMEM9B, TMF1, TNFRSF10B, TNFRSF10D, TNFRSF21, TNPO3, TNS1, TOB2, TOLLIP, TOMM20, TOMM22, TOMM34, TOMM5, TOMM6, TOMM7, TOMM70, TOP1, TOP2A, TOP3B,
TP53TG1, TPD52L2, TPI1P2, TPRKB, TPX2, TRAFD1, TRAK2, TRIB1, TRIM15, TRIM25, TRIM37, TRIM4, TRIP4, TRMT1, TRMT10C, TRMT11, TRMT13, TRMT2A, TRMT6, TRMT61B, TRNP1, TRUB2, TSEN15, TSFM, TSG101,
TSLIG1, TSLIG3B, TSN, TSNAX, TSNAX-DISC1, TSPAN31, TSPYL4, TTC19, TTC21B, TTC23L, TTC27, TTC31, TTC32, TTC5, TTC9C, TTI1, TTI2, TTLL4, TUBB3, TUBD1, TUBG1, TUBGCP3, TUFT1, TUT1, TXNDC17,
TYSND1, TYW3, TYW5, U2AF2, U2SURP, UBA52, UBAP2L, UBB, UBE2B, UBE2D2, UBE2D3, UBE2V2, UBE2W, UBE2Z, UBOX5, UBR2, UBXN1, UCHL5, UCKL1, UEVLD, UGGT1, UGT2A3, UGT2B7, UNC50, UQCC1,
UQCRQ, UROD, USF1, USP15, USP30, USP39, USP53, USPL1, UTP11, UTP14A, UTP20, VAMP1, VAMP4, VCPIP1, VDAC2, VEZT, VIL1, VMP1, VPS13B, VPS16, VPS25, VPS29, VPS33A, VPS72, VRK2,
VTA1, VTI1A, VTRNA1-1, VTRNA1-2, VTRNA1-3, WASHC5, WASL, WDFY1, WDR11, WDR24, WDR31, WDR33, WDR36, WDR4, WDR43, WDR48, WDR53, WDR55, WDR5B, WDR75, WDR83OS, WTAP, WWP2, XBP1, XPO5,
XRCC6, XRN2, YARS2, YIPF2, YIPF3, YTHDC1, YTHDF2, ZBED8L, ZBTB11, ZBTB40, ZC3H10, ZC3H12D, ZC3H13, ZC3H15, ZC3H4, ZC3H6, ZC3H8, ZCCHC3, ZCCHC8, ZCWPW1, ZFC3H1, ZFHX2, ZFYVE27, ZHX2, ZKSCAN3,
ZKSCAN4, ZKSCAN8, ZMAT2, ZMPSTE24, ZNF121, ZNF133, ZNF165, ZNF184, ZNF205, ZNF207, ZNF292, ZNF3, ZNF335, ZNF337, ZNF33B, ZNF34, ZNF343, ZNF384, ZNF391, ZNF394, ZNF408, ZNF426, ZNF428, ZNF473, ZNF490,
ZNF512, ZNF518A, ZNF561, ZNF581, ZNF622, ZNF628, ZNF655, ZNF668, ZNF689, ZNF69, ZNF749, ZNF791, ZNF846, ZNF878, ZNHIT2, ZNRD2, ZSCAN12, ZSCAN22, ZSCAN25, ZSCAN9, ZSWIM3, ZSWIM7, ZWILCH

Experiment (factor, cell type, genome): MBD4 HEPG2 HG19
